positive regulation of CD8-positive, alpha-beta T cell proliferation
Sus scrofa, Gene Ontology annotations

Any process that activates or increases the frequency, rate or extent of CD8-positive, alpha-beta T cell proliferation.

Identifier: GO:2000566
Parent terms: is a positive regulation of alpha-beta T cell proliferation; is a regulation of CD8-positive, alpha-beta T cell proliferation; is a positive regulation of CD8-positive, alpha-beta T cell activation
Regulates: positively regulates CD8-positive, alpha-beta T cell proliferation
Aspect: biological process
Evidence codes: IEA electronic annotation

Genes annotated directly (1):
- PTPN22 (protein tyrosine phosphatase non-receptor type 22): involved in, IEA
